Organism: Homo sapiens
Source: Harmonizome dataset GO Biological Process Annotations 2023
Set type: biological process
Association: gene-biological process associations from curated gene annotations
Measurement: association by literature curation

Genes (8):
- ATG2A (autophagy related 2A)
- ATG2B (autophagy related 2B)
- ATG7 (autophagy related 7)
- ATG9A (autophagy related 9A)
- ATG9B (autophagy related 9B)
- ULK1 (unc-51 like autophagy activating kinase 1)
- ULK2 (unc-51 like autophagy activating kinase 2)
- ULK3 (unc-51 like kinase 3)

Gene set: late nucleophagy
A type of nucleophagy, distinct from piecemeal microautophagy of the nucleus (PNM) where the nuclear material is delivered to the vacuole/lysosome for breakdown and recycling later than observed for PNM. (Gene Ontology, GO_0044805)
Link: http://amigo.geneontology.org/amigo/term/GO_0044805
